chemical compound accumulation: decreased (sulfur(1+))
Saccharomyces cerevisiae S288C, Saccharomyces Genome Database phenotype annotations

Parent terms: is a chemical compound accumulation: decreased

Genes whose perturbation gives this phenotype (15):
- EFT2 (elongation factor 2): null, systematic mutation set PMID:23151179
- YGL007C-A (uncharacterized protein): null, systematic mutation set PMID:23151179
- IRC22 (Irc22p): null, systematic mutation set PMID:23151179
- NPL3 (mRNA-binding protein NPL3): null, systematic mutation set PMID:23151179
- PPZ2 (salt homeostasis regulator): null, systematic mutation set PMID:23151179
- RVS167 (amphiphysin): null, systematic mutation set PMID:23151179
- GET1 (GET complex subunit GET1): null, systematic mutation set PMID:23151179
- ARO10 (phenylpyruvate decarboxylase ARO10): null, systematic mutation set PMID:23151179
- YEL008W (uncharacterized protein): null, systematic mutation set PMID:23151179
- DFM1 (Dfm1p): null, systematic mutation set PMID:23151179
- GCN4 (amino acid starvation-responsive transcription factor GCN4): null, systematic mutation set PMID:23151179
- RPP2B (ribosomal protein P2 RPP2B): null, systematic mutation set PMID:23151179
- SAC7 (GTPase-activating protein SAC7): null, systematic mutation set PMID:23151179
- ATO3 (putative ammonium permease ATO3): null, systematic mutation set PMID:23151179
- VAB2 (Vab2p): null, systematic mutation set PMID:23151179
